Organism: Homo sapiens
Source: Enrichr library Rare Diseases AutoRIF Gene Lists
Set type: genes associated with a disease
Resource: https://amp.pharm.mssm.edu/geneshot/

Genes (9):
APOE, CTNS, HMGCR, SCD, SOAT1, TBL2, TGFB1, TGFBI, UBIAD1

Gene set: Corneal dystrophy crystalline of Schnyder
